# histone H3R2 methyltransferase activity

Organism: Xenopus laevis
Source: Gene Ontology annotations
Aspect: molecular function
Evidence codes: IEA electronic annotation; ISS sequence or structural similarity

Catalysis of the reaction: S-adenosyl-L-methionine + (histone H3)-arginine (position 2) = S-adenosyl-L-homocysteine + (histone H3)-N-methyl-arginine (position 2). This reaction is the addition of a methyl group to the arginine residue at position 2 of histone H3.

Genes annotated directly (2):
- carm1.S (coactivator associated arginine methyltransferase 1 S homeolog): enables, ISS
- prmt6.S (protein arginine methyltransferase 6 S homeolog): enables, ISS; IEA

Identifier: GO:0070611
Synonyms: histone H3R2 arginine methyltransferase activity; histone methylase activity (H3-R2 specific); histone methyltransferase activity (H3-R2 specific); histone-arginine N-methyltransferase activity (H3-R2 specific); histone-H3R2 methyltransferase activity
Parent terms: is a protein-arginine N-methyltransferase activity; is a histone H3 methyltransferase activity
